# regulation of focal adhesion assembly

Organism: Mus musculus
Source: Gene Ontology annotations
Aspect: biological process
Evidence codes: IBA biological aspect of ancestor; IDA direct assay; IEA electronic annotation; IMP mutant phenotype; ISO sequence orthology; ISS sequence or structural similarity

Any process that modulates the frequency, rate or extent of focal adhesion formation, the establishment and maturation of focal adhesions.

Genes annotated directly (9):
- Epha3 (Eph receptor A3): involved in, ISS; ISO
- Macf1 (microtubule-actin crosslinking factor 1): involved in, IMP PMID:18854161; ISS; IBA; IEA; 1 more
- Ldb1 (LIM domain binding 1): involved in, IDA PMID:19675209
- Ptpra (protein tyrosine phosphatase receptor type A): involved in, IMP PMID:22801373
- Grem1 (gremlin 1, DAN family BMP antagonist): involved in, IDA PMID:17077323
- Dusp3 (dual specificity phosphatase 3 (vaccinia virus phosphatase VH1-related)): involved in, IMP (occurs in embryonic fibroblast) PMID:28759036; IEA; ISO
- Limch1 (LIM and calponin homology domains 1): involved in, ISS; IBA; ISO
- Rhod (ras homolog family member D): involved in, IDA PMID:23454120
- Wdpcp (WD repeat containing planar cell polarity effector): acts upstream of or within, IMP PMID:24302887

Genes annotated directly: involved in, ISS; IEA; ISO (5):
Slk Gpm6b Peak1 Efna5 Camsap3

Genes annotated directly: involved in, IEA; ISO (5):
Actg1, Coro1c, Dapk3, Iqsec1, Vapa

Genes annotated directly: involved in, ISO (6):
- Clasp1 (CLIP associating protein 1)
- Osbpl3 (oxysterol binding protein-like 3)
- Prkca (protein kinase C, alpha)
- Ptk2 (PTK2 protein tyrosine kinase 2)
- Tsc1 (TSC complex subunit 1)
- Vcl (vinculin)

Further genes annotated to more specific terms (50):
Vegfa, Acvrl1, Smad3, Abl1, Tek, Dusp22, Dmtn, Enpp2, Cttn, Cul5, Itgb1bp1, Myh9, Wnt4, Mmp14, Cfl1, Rcc2, Clasp2, Arhgap6, Hrg, Poldip2, S100a10, Lims1, Ptpn11, Rac1, Kdr,
Rock1, Fam107a, Src, Lrp1, Ankrd28, Thy1, Ppm1f, Epb41l5, Nrp1, Fmn1, Myoc, Capn2, Dlc1, Map4k4, Rnf7, Sdc4, Phldb2, Fermt2, Col16a1, Apod, Rnf7l, Ptprj, Rab40c, Iqgap1, Pten

Identifier: GO:0051893
Parent terms: is a regulation of cell-matrix adhesion; is a regulation of cell-substrate junction assembly
Regulates: regulates focal adhesion assembly
Child terms with annotated genes: positive regulation of focal adhesion assembly (35); negative regulation of focal adhesion assembly (21)
